Organism: Homo sapiens
Source: ChEA3 tissue library, all tissues
Content: genes co-expressed with the factor in samples of this tissue

Co-expressed genes (300):
ZMYND19P1 RP11-210H10__A.1 PDE6A SLC71A3P RLIMP2 ZNF500 DNAJC19P6 ZNF16 ZNF665 RTL10 TCF23 TSLIG3C HCAR1 RP11-392A14.9 FBXO48 RP11-307A17.2 POLR1G AP006285.1 AP006285.2 ZNF674 ZBTB8B ZNF544 USHBP1 CNR2 RP5-1000K24.2
PAX4 AP4S1 PDE6B AC003005.4 TMEM105 P2RX5-TAX1BP3 OLA1P3 ZNF793 ADGRD2 MORN3 SFXN2 PROSER3 PUS1 ZNF969P MCF2L2 ZNF814 ZNF785 SEC14L6 EXOSC2 PTCD1 TRAPPC2 DHODH C2orf92 ZNF850 HUNK
ORAI2 KISS1R AKR1B15 OPA3 OPRK1 CA5A TRIM73 AC016712.1 RP11-460G11.2 SPRYD4 RP11-515E23.1 CHST12 CLN3 BCAS4 DAND5 RP11-455G16.1 AP5S1 FBXO27 AF111168.1 CCDC157 C5AR2 METTL21A NOTO SLC19A4P CATSPERG
CMB9-22P13.1 ZNF417 RP11-347C12.3 NPAP1P3 C15orf40 RP11-648O15.1 RP11-169L17.3 LIN37 LRIG2 ZNF774 RP11-286N22.8 ABCB9 ZNF433 ZNF716 DOCK8-AS1 CLBA1 IL12RB1 AC156455.2 CERS5 DISP2 ZDHHC24 LSM11 ZNF480 FOXL2NB AC063976.7
RNFT2 LRMDA CCDC38 SLC35E3 OPRD1 CHCHD5 CGAS PTGES3L RP11-177B4.1 RP11-294O2.1 PPP5D1P TMEM192 LRRC8E WDR62 NOA1 HELB ZNF233 RP11-15G8.1 PEX26 ICOSLG ZNF556 SMYD4 RP11-525G12.1 MAPKAPK5 GTF2IRD2
AC083899.1 CCDC120 REX1BD SYNE4 CCNB3P1 NXNL2 RP11-347C12.1 HINFP WTIP AGO3 XPNPEP3 PCDHA4 RP11-111M22.2 SLC25A33 DBF4B ZBTB25 PAAF1 VSIG1 AC003989.4 WDR97 ST3GAL2 RPL23AP14 SPC24 ZNF8 CCDC27
NR1I3 RP11-597D13.7 RP11-551L14.4 WNT9B PDE12 ZYG11A PCDHB13 NDE1P2 MOGAT3 GLB1L ACOT11 MISO1 GOLGA8R FFAR4 RAD52 CSPG4P12 STOML1 MTFMT RDH13 CIAO3 PCBP3 CCNB2P1 MED18 INO80C EIF5AL1
LAMTOR3P2 OLA1P2 SAG TRMT10B IZUMO2 C4orf36 DMAC2L MRPS17P1 COA7 ARMC9 CFAP92 RP11-646I6.3 EXOC3L2 ACKR2 ZNF26 RP11-2I17.1 HYAL1 RP11-680E19.1 GVQW1 TONSL TAF8 ATP1A4 ZNF382 TEN1-CDK3 DLEU1
RP11-1016B18.1 TUBGCP5 LETM1 LDHAL6CP MRPS17 MTND4P30 AFG2A LKAAEAR1 KCNG4 PKD1L2 ATAD3C RP11-231P20.2 ZNF99 CMC2 NCMAP GABPB2 RP11-99A14.1 ZNF70 ZNF568 KCTD19 WHAMMP3 AC074019.2 RP3-499B10.3 RBM28 ZNF543
TERB1 GEMIN6 WDR90 ARHGAP28 RPP14 GTF2IP7 CHRNB4 UEVLD FAM221A SLC25A21 MRI1 RPS6KA5 BSND TMEM138 FLAD1 RP1-217P22.2 GDNF C2CD3 TMEM213 CTB-50L17.14 MPLKIP YWHAQP5 ATOX1 AC010287.1 CCDC24
PCDHB1 NFX1 NRDE2 DDX51 CFAP97D1 RAD51D ZNF626 FIBP LBHD1 RP5-961K14.2 SPMIP5 F2RL3 CCDC142 EFCAB12 ISG20L2 SLC26A8 RPS11P6 FAM110D NOS1 CABP4 NPFFR1 WDR59 RP11-570L14.1 PHKG2 TSPAN31
ZNF431 ASB3 TFAP4 INSL6 TRIM68 C1orf167 ERN1 KIR3DX1 DFFA PRR23C HMGN1P8 LA16C-431H6.6 SLC16A10 RP11-624J6.2 TRAF3IP2 NUGGC FAM161B IPO5P1 RBMY2FP SPDYE2 AC008565.1 ZNF419 XKR4 MAP3K15 PLD6

Transcription factor: ZNF526 (zinc finger protein 526)
